Organism: Drosophila melanogaster
Source: Alliance of Genome Resources disease annotations
Evidence codes: IEA electronic annotation

Associated genes (1):
- Plp (Pericentrin-like protein): implicated via orthology, IEA based on PCNT (Hsa), Pcnt (Mmu)

Disease: microcephalic osteodysplastic primordial dwarfism type II
An osteochondrodysplasia that is a form of microcephalic osteodysplastic primordial dwarfism that has material basis in homozygous or compound heterozygous mutation in the PCNT gene, encoding pericentrin, on chromosome 21q22. It is characterized by intrauterine growth retardation, severe proportionate short stature, and microcephaly.
Identifier: DOID:0060609
Synonyms: Majewski osteodysplastic primordial dwarfism type II; microcephalic osteodysplastic primordial dwarfism, type 2; microcephalic osteodysplastic primordial dwarfism with tooth abnormalities; MOPD2; MOPD II; MOPDII
Parent terms: is a autosomal recessive disease; is a Microcephalic Osteodysplastic Primordial Dwarfism
